Organism: Homo sapiens
Source: miEAA, miRTarBase mature

microRNAs (49):
hsa-miR-129-5p, hsa-miR-1304-3p, hsa-miR-17-5p, hsa-miR-1827, hsa-miR-214-5p, hsa-miR-3190-5p, hsa-miR-3677-5p, hsa-miR-3929, hsa-miR-4435, hsa-miR-4437, hsa-miR-4478, hsa-miR-4649-3p, hsa-miR-4672, hsa-miR-4685-5p, hsa-miR-4695-5p, hsa-miR-4722-5p, hsa-miR-4768-3p, hsa-miR-4772-3p, hsa-miR-4775, hsa-miR-4789-3p, hsa-miR-485-5p, hsa-miR-499a-3p, hsa-miR-499b-3p, hsa-miR-5001-3p, hsa-miR-508-5p,
hsa-miR-5088-5p, hsa-miR-590-3p, hsa-miR-6512-3p, hsa-miR-665, hsa-miR-6720-5p, hsa-miR-6767-3p, hsa-miR-6768-5p, hsa-miR-6778-3p, hsa-miR-6791-3p, hsa-miR-6808-5p, hsa-miR-6829-3p, hsa-miR-6836-3p, hsa-miR-6837-5p, hsa-miR-6840-3p, hsa-miR-6849-3p, hsa-miR-6884-5p, hsa-miR-6890-3p, hsa-miR-6893-5p, hsa-miR-7113-5p, hsa-miR-7160-5p, hsa-miR-766-3p, hsa-miR-8055, hsa-miR-8485, hsa-miR-940

microRNA set: ACOT2
